# Microglia cells, Spinal cord

Organism: Mus musculus
Source: singleCellBase
Tissue: Spinal cord

Markers, PMID 32149735 (3):
- Tmem119 (transmembrane protein 119)
- Cx3cr1 (C-X3-C motif chemokine receptor 1)
- P2ry12 (purinergic receptor P2Y, G-protein coupled 12)

Markers, PMID 32241803 (1):
Ctss

Markers, PMID 33029008 (6):
Birc5, Mcm3, Mcm6, Mki67, Stmn1, Ube2c

Markers, PMID 33029008 (9):
Cd9, Fn1, Ms4a6c, Ms4a7, P2ry12, Siglech, Sperpine2, Spp1, Tmem119

Subtypes: Dividing microglia cells; Non-dividing microglia cells
Papers: Angiopoietin-2 blockade ameliorates autoimmune neuroinflammation by inhibiting leukocyte recruitment into the CNS | Positive autofeedback regulation of Ptf1a transcription generates the levels of PTF1A required to generate itch circuit neurons | Neonatal microglia-organized scar-free spinal cord repair
